# phospholipid translocation

Organism: Homo sapiens
Source: Gene Ontology annotations
Aspect: biological process
Evidence codes: IBA biological aspect of ancestor; IDA direct assay; IEA electronic annotation; IMP mutant phenotype; NAS non-traceable author statement

The movement of a phospholipid molecule from one leaflet of a membrane bilayer to the opposite leaflet.

Genes annotated directly (19):
- ABCA1 (ATP binding cassette subfamily A member 1): involved in, IDA (has input phosphatidylcholine; has input phosphatidyl-L-serine) PMID:24097981; IEA
- ABCA4 (ATP binding cassette subfamily A member 4): involved in, IDA (has input phosphatidylethanolamine) PMID:24097981; IEA
- ABCA7 (ATP binding cassette subfamily A member 7): involved in, IDA (has input phosphatidylcholine; has input phosphatidyl-L-serine) PMID:24097981
- ABCB1 (ATP binding cassette subfamily B member 1): involved in, IDA (has input phosphatidylcholine; has input phosphatidylethanolamine) PMID:8898203; IDA PMID:8898203; IBA; IEA
- ABCB4 (ATP binding cassette subfamily B member 4): involved in, IMP PMID:24806754; IDA (has input phosphatidylcholine) PMID:8898203; IBA; IEA
- ABCC1 (ATP binding cassette subfamily C member 1 (ABCC1 blood group)): involved in, IMP (has input sphingosine 1-phosphate) PMID:17050692
- ANO6 (anoctamin 6): involved in, IEA
- ATP10A (ATPase phospholipid transporting 10A (putative)): involved in, NAS PMID:21914794; IBA
- ATP10B (ATPase phospholipid transporting 10B (putative)): involved in, NAS PMID:21914794; IBA
- ATP10D (ATPase phospholipid transporting 10D (putative)): involved in, NAS PMID:21914794; IBA
- ATP11A (ATPase phospholipid transporting 11A): involved in, NAS PMID:21914794; IBA
- ATP11B (ATPase phospholipid transporting 11B (putative)): involved in, NAS PMID:21914794; IBA
- ATP11C (ATPase phospholipid transporting 11C (ATP11C blood group)): involved in, NAS PMID:21914794; IDA PMID:32493773; IBA
- ATP8A1 (ATPase phospholipid transporting 8A1): involved in, NAS PMID:21914794; IBA
- ATP8B1 (ATPase phospholipid transporting 8B1): involved in, IDA PMID:20510206; NAS PMID:21914794; IBA; IEA
- ATP9A (ATPase phospholipid transporting 9A): involved in, NAS PMID:21914794; IBA
- ATP9B (ATPase phospholipid transporting 9B): involved in, NAS PMID:21914794; IBA
- CDC50A (cell division cycle 50 P4-ATPase accessory subunit A): involved in, IDA PMID:20510206; IDA PMID:32493773; IBA
- VDAC2 (voltage dependent anion channel 2): involved in, IDA PMID:38065946

Genes annotated directly: involved in, IBA (9):
ATP8B2 ATP8B3 ANO5 ATP8B4 SLC66A2 CDC50B ANO4 ATP8A2 ANO3

Further genes annotated to more specific terms (26):
SERINC5, PLSCR3, STXBP1, VMP1, CLPTM1L, XKR8, ANO7, TRPC5, XKR9, SYT1, P2RX7, ATG9B, ANO9, XKR7, TMEM41B, XKR4, XKR6, PLSCR1, ATG9A, PLSCR4, MFSD2A, SERINC2, TMEM63B, PLSCR2, PLSCR5,
SERINC3

Identifier: GO:0045332
Parent terms: is a phospholipid transport; is a lipid translocation
Child terms with annotated genes: plasma membrane phospholipid scrambling (29); lysophospholipid translocation (1); aminophospholipid translocation (7)
